Organism: Schizosaccharomyces pombe
Source: PomBase single-locus phenotype annotations

Genes whose perturbation gives this phenotype (1):
- rgf3 (RhoGEF for Rho1, Rgf3): ehs2-1 (amino_acid_mutation, Not assayed or wild type, cell growth assay) PMID:15546915

Phenotype: sensitive to echinocandin
A phenotype observed in the vegetative growth phase of the life cycle in which cells show increased sensitivity to echinocandin. Cells stop growing (and may die) at a concentration of echinocandin that allows wild type cells to grow.
Identifier: FYPO:0007947
Parent terms: is a increased sensitivity to chemical during vegetative growth
